Organism: Gallus gallus
Source: Gene Ontology annotations
Aspect: molecular function
Evidence codes: IBA biological aspect of ancestor; IEA electronic annotation

Genes annotated directly (3):
- OGT (O-linked N-acetylglucosamine (GlcNAc) transferase): enables, IEA; IBA
- PGAP4 (post-GPI attachment to proteins GalNAc transferase 4): enables, IEA; IBA
- EXTL3: enables, IEA; IBA

Genes annotated directly: enables, IEA (74):
A0A8V0ZF08, A0A8V0ZUP5, A0A8V1A1P7, ALG1, ALG11, ALG12, ALG2, ALG9, B3GLCT, B4GALT1, B4GALT2, B4GALT3, B4GALT4, B4GALT5, B4GALT6, B4GALT7, B4GALTL, C1GALT1, CHPF, CHSY1, EOGT, EXT1, EXT2, EXTL1, EXTL2,
FUT10, FUT11, FUT4, FUT6, FUT7, FUT8, FUT9, GCNT1, GCNT2, GCNT4, GCNT7, GLT1D1, GLT8D1, GLT8D2, GTDC1, GXYLT1, GXYLT2, GYG1, GYG2, LARGE1, LARGE2, LFNG, LOC121109235, MFNG, MGAT4A,
MGAT4B, PARP1, PARP11, PARP12, PARP16, PARP3, PARP4, PARP6, PARP8, PARP9, PIGA, PIGB, PIGZ, POMGNT2, RFNG, ST6GALNAC6, TIPARP, TNKS, TNKS2, UGCG, XXYLT1, XYLT1, XYLT2, ZAP1

Genes annotated directly: enables, IBA (7):
- A0A8V0X2F7
- A0A8V0X4M5
- A0A8V0X6H6
- A0A8V0X6I2
- B3GNT10 (UDP-GlcNAc:betaGal beta-1,3-N-acetylglucosaminyltransferase 10)
- B3GNT5 (UDP-GlcNAc:betaGal beta-1,3-N-acetylglucosaminyltransferase 5)
- MGAT3 (beta-1,4-mannosyl-glycoprotein 4-beta-N-acetylglucosaminyltransferase)

Further genes annotated to more specific terms (146):
ST6GALNAC4, GBA2, MGAT5, TMTC4, B3GALNT1, ST8SIA4, UGT8, MGAT2, HEXA, GALNT14, B4GALNT4, ST3GAL9, DPY19L3, ST3GAL5, ART4, ALG10, UGGT1, B3GALNT2, GALNT9, ST8SIA3L, B3GNT2, KDELC2, ART1B, COLGALT1, ART1A,
ST3GAL6, UPP2, APRT, ST6GAL1, DPM1, A0A1L1RT72, STT3A, MGAT4F, B3GNT4, POFUT1, STT3B, ST6GALNAC2L, DPY19L1, GALNT11, GYS2, PYGL, GALNT6, HAS3, ALG8, PRTFDC1, MGAT4D, QPRT, COLGALT2, POMGNT1, B3GALT5,
GALNT13, ST3GAL8, ART1E, QNG1, A4GALT, QTRT2, UGT2A1, GBGT1, B3GAT1, HAS2, ST8SIA1, ST3GAL2, CHPF2, PIGV, ST6GALNAC3, ST3GAL3, GALNT1, ART1C, PIGP, KDELC1, PIGM, ST3GAL4, POGLUT1, AGL, GALNT3,
POMT2, ART1D, ALG6, UGGT2, A4GNT, ALG5, B3GALT2, GALNT7, CSGALNACT1, PIGY, ST8SIA5, ALG13, TMTC2, GALNT16, SIRT2, LOC107050229, A0A1D5P9Q8, GALNT12, ST8SIA6, ST6GALNAC1, HPRT1, B3GNT7, GBE1, LACC1, TMEM260,
B3GAT1L, GALNT15, ST6GALNAC2, PNP, UPP1, B3GAT3, NEURL4, WBSCR17, UGT8L, NAMPTP1, ST6GALNAC5, B3GALT6, PPAT, A0A8V0X9K0, PYGB, B3GALT1, MGAT4C, B4GALNT3, MGAT5B, TMTC3, DPY19L4, ST8SIA2, B3GNT3, POFUT2, ST8SIA3,
TMTC1, ART1, ST3GAL1, GALNT10, RXYLT1, POMT1, CSGALNACT2, MTAP, ART1F, UMPS, LOC769866, CHSY3, GALNTL6, A0A8V0XIN6, B3GNT9, UGT1A1, ST6GAL2, APRTL, GALNT2, SIRT4, HEXB

GO term: glycosyltransferase activity
Catalysis of the transfer of a glycosyl group from one compound (donor) to another (acceptor).
Identifier: GO:0016757
Synonyms: transferase activity, transferring glycosyl groups; transglycosidase activity; transglycosylase activity
Parent terms: is a transferase activity
Child terms with annotated genes: UDP-glycosyltransferase activity (113); sialyltransferase activity (24); hexosyltransferase activity (152); pentosyltransferase activity (55)
